Organism: Homo sapiens
Source: CellMarker 2.0
Tissue: Brain
Condition: normal

Marker genes (6):
- HOXB2 (homeobox B2): experiment (PMID 30581079)
- TFAP2α: experiment (PMID 34021144)
- MSX1 (msh homeobox 1): experiment (PMID 30581079)
- TFAP2A (transcription factor AP-2 alpha): experiment (PMID 30581079)
- SOX10 (SRY-box transcription factor 10): experiment (PMID 34021144)
- SOX3 (SRY-box transcription factor 3): experiment (PMID 30581079)

Cell type: Neural crest cell, Brain
Cell Ontology: CL:0011012
Papers: Identification of Embryonic Neural Plate Border Stem Cells and Their Generation by Direct Reprogramming from Adult Human Blood Cells. Cell stem cell 2019 (PMID 30581079) | Co-development of central and peripheral neurons with trunk mesendoderm in human elongating multi-lineage organized gastruloids. Nature communications 2021 (PMID 34021144)
